# abnormal csf lactate level

Organism: Homo sapiens
Source: Harmonizome dataset HPO Gene-Disease Associations
Set type: phenotype
Association: gene-phenotype associations by mapping disease genes to disease phenotypes
Measurement: association by data aggregation

Abnormal concentration of lactate in the cerebrospinal fluid. (Human Phenotype Ontology, HP_0030085)

Genes (47):
AIFM1, BCS1L, COA5, COX10, COX14, COX15, COX20, COX6B1, FASTKD2, FOXRED1, GFM1, LRPPRC, MTFMT, MTRFR, NDUFA1, NDUFA10, NDUFA11, NDUFA12, NDUFA2, NDUFA9, NDUFAF1, NDUFAF2, NDUFAF3, NDUFAF4, NDUFAF5,
NDUFAF6, NDUFB3, NDUFB9, NDUFS1, NDUFS2, NDUFS3, NDUFS4, NDUFS6, NDUFS7, NDUFS8, NDUFV1, NDUFV2, NUBPL, PDHA1, PET100, RARS2, RMND1, SCO2, SDHA, SLC25A19, SURF1, TACO1

Link: http://compbio.charite.de/hpoweb/showterm?id=HP:0030085
